Organism: Homo sapiens
Source: Harmonizome dataset HMDB Metabolites of Enzymes
Set type: metabolite
Association: protein-metabolite associations by manual literature curation
Measurement: association by literature curation

Genes (34):
SLC27A1 LIPG MTTP CETP LIPE PNPLA3 P4HB LIPF CPT2 CEL MOGAT3 PLB1 DGAT1 PNLIPRP2 CPT1B APOA5 MGLL APOB MOGAT2 APOE CD36 PNLIPRP1 CES1 MOGAT1 APOA1
LIPC CPT1A APOC3 DGAT2 PNLIP LIPA PNPLA4 APOA4 LPL

Gene list: TG(18:0/20:3n6/20:3(5Z,8Z,11Z))
Link: http://www.hmdb.ca/metabolites/HMDB45163
